MKN45
Homo sapiens, Harmonizome dataset COSMIC Cell Line Gene CNV Profiles

Human gastric adenocarcinoma, established from the poorly differentiated adenocarcinoma of the stomach (medullary type) of a 62-year-old woman. (BRENDA Tissue and Enzyme Source Ontology, BTO_0001225)

Set type: cell line
Association: gene-cell line associations by copy number variation of gene across cell lines
Measurement: copy number variation by microarray

High copy number (91):
- MIR610 (microRNA 610)
- CCDC34 (coiled-coil domain containing 34)
- LIN7C (lin-7 cell polarity scaffold C)
- BDNF (brain derived neurotrophic factor)
- KIF18A (kinesin family member 18A)
- LINC00678 (long independently transcribed non-coding RNA 678)
- LGR4 (leucine rich repeat containing G protein-coupled receptor 4)
- BDNF-AS (BDNF antisense RNA)
- SLC5A12 (solute carrier family 5 member 12)
- FIBIN (fin bud initiation factor homolog)
- BBOX1 (gamma-butyrobetaine hydroxylase 1)
- ANO3 (anoctamin 3)
- OMP (olfactory marker protein)
- PTPRZ1 (protein tyrosine phosphatase receptor type Z1)
- FEZF1 (FEZ family zinc finger 1)
- CADPS2 (calcium dependent secretion activator 2)
- FEZF1-AS1 (FEZF1 antisense RNA 1)
- B3GNT6 (UDP-GlcNAc:betaGal beta-1,3-N-acetylglucosaminyltransferase 6)
- CAPN5 (calpain 5)
- MYO7A (myosin VIIA)
- FAM3C (FAM3 metabolism regulating signaling molecule C)
- WNT16 (Wnt family member 16)
- PPP1R3A (protein phosphatase 1 regulatory subunit 3A)
- CPED1 (cadherin like and PC-esterase domain containing 1)
- TSPAN12 (tetraspanin 12)
- GDPD4 (glycerophosphodiester phosphodiesterase domain containing 4)
- MIR3666 (microRNA 3666)
- ING3 (inhibitor of growth family member 3)
- MDFIC (MyoD family inhibitor domain containing)
- FOXP2 (forkhead box P2)
- PAK1 (p21 (RAC1) activated kinase 1)
- KCND2 (potassium voltage-gated channel subfamily D member 2)
- ANKRD7 (ankyrin repeat domain 7)
- NAA38 (N-alpha-acetyltransferase 38, NatC auxiliary subunit)
- TES (testin LIM domain protein)
- TFEC (transcription factor EC)
- CAV2 (caveolin 2)
- WNT2 (Wnt family member 2)
- CTTNBP2 (cortactin binding protein 2)
- CFTR (CF transmembrane conductance regulator)
- ST7-OT3 (ST7 overlapping transcript 3)
- ASZ1 (ankyrin repeat, SAM and basic leucine zipper domain containing 1)
- ST7-AS2 (ST7 antisense RNA 2)
- CAV1 (caveolin 1)
- ST7-OT4 (ST7 overlapping transcript 4)
- ST7 (suppression of tumorigenicity 7)
- ST7-AS1 (ST7 antisense RNA 1)
- MET (MET proto-oncogene, receptor tyrosine kinase)
- CAPZA2 (capping actin protein of muscle Z-line subunit alpha 2)
- SNORA25 (small nucleolar RNA, H/ACA box 25)
- DEUP1 (deuterosome assembly protein 1)
- BKGD (beta-keto-L-gulonate decarboxylase)
- CEP295 (centrosomal protein 295)
- SNORA8 (small nucleolar RNA, H/ACA box 8)
- SMCO4 (single-pass membrane protein with coiled-coil domains 4)
- MIR1304 (microRNA 1304)
- SCARNA9 (small Cajal body-specific RNA 9)
- SNORA18 (small nucleolar RNA, H/ACA box 18)
- TAF1D (TATA-box binding protein associated factor, RNA polymerase I subunit D)
- LOC642414
- TRIM49 (tripartite motif containing 49)
- GRM5 (glutamate metabotropic receptor 5)
- GRM5-AS1 (GRM5 antisense RNA 1)
- TRIM53AP (tripartite motif containing 53A, pseudogene)
- JRKL (JRK like)
- MIR1260B (microRNA 1260b)
- FOLH1B (folate hydrolase 1B (pseudogene))
- UBTFL1 (upstream binding transcription factor like 1)
- TRIM49C (tripartite motif containing 49C)
- JRKL-AS1 (JRKL antisense RNA 1)
- MIR5692A1 (microRNA 5692a-1)
- RAB38 (RAB38, member RAS oncogene family)
- TYR (tyrosinase)
- TRIM49D2 (tripartite motif containing 49D2)
- NOX4 (NADPH oxidase 4)
- CHORDC1 (cysteine and histidine rich domain containing 1)
- TRIM64B (tripartite motif containing 64B)
- CCDC82 (coiled-coil domain containing 82)
- MIR4490 (microRNA 4490)
- TRIM64 (tripartite motif containing 64)
- TRIM77 (tripartite motif containing 77)
- NAALAD2 (N-acetylated alpha-linked acidic dipeptidase 2)
- CTSC (cathepsin C)
- FAT3 (FAT atypical cadherin 3)
- MAML2 (mastermind like transcriptional coactivator 2)
- AASS (aminoadipate-semialdehyde synthase)
- SNORD5 (small nucleolar RNA, C/D box 5)
- HLA-DRB5 (major histocompatibility complex, class II, DR beta 5)
- HLA-DRB1 (major histocompatibility complex, class II, DR beta 1)
- HLA-DRB6 (major histocompatibility complex, class II, DR beta 6 (pseudogene))
- SNORA40 (small nucleolar RNA, H/ACA box 40)

Low copy number (54):
- RGS11 (regulator of G protein signaling 11)
- FAM234A (family with sequence similarity 234 member A)
- HBA2 (hemoglobin subunit alpha 2)
- RHBDF1 (rhomboid 5 homolog 1)
- HBA1 (hemoglobin subunit alpha 1)
- HBQ1 (hemoglobin subunit theta 1)
- NPRL3 (NPR3 like, GATOR1 complex subunit)
- MPG (N-methylpurine DNA glycosylase)
- HBM (hemoglobin subunit mu)
- HBZ (hemoglobin subunit zeta)
- DMTN (dematin actin binding protein)
- NUDT18 (nudix hydrolase 18)
- FHIP2B (FHF complex subunit HOOK interacting protein 2B)
- HR (HR lysine demethylase and nuclear receptor corepressor)
- CPA6 (carboxypeptidase A6)
- RASSF6 (Ras association domain family member 6)
- HERC3 (HECT and RLD domain containing E3 ubiquitin protein ligase 3)
- LUC7L (LUC7 like)
- YAP1 (Yes1 associated transcriptional regulator)
- KIF26B (kinesin family member 26B)
- PCNX2 (pecanex 2)
- NTPCR (nucleoside-triphosphatase, cancer-related)
- OR2J2 (olfactory receptor family 2 subfamily J member 2)
- PRKN (parkin RBR E3 ubiquitin protein ligase)
- OR2T34 (olfactory receptor family 2 subfamily T member 34)
- RBFOX1 (RNA binding fox-1 homolog 1)
- SMAD4 (SMAD family member 4)
- MACROD2-AS1 (MACROD2 antisense RNA 1)
- LINGO2 (leucine rich repeat and Ig domain containing 2)
- OR2T11 (olfactory receptor family 2 subfamily T member 11)
- HACD4 (3-hydroxyacyl-CoA dehydratase 4)
- OR2T10 (olfactory receptor family 2 subfamily T member 10)
- IFNB1 (interferon beta 1)
- IFNW1 (interferon omega 1)
- IZUMO3 (IZUMO family member 3)
- IFNA21 (interferon alpha 21)
- IFNA4 (interferon alpha 4)
- IFNA17 (interferon alpha 17)
- IFNA16 (interferon alpha 16)
- IFNA14 (interferon alpha 14)
- IFNA7 (interferon alpha 7)
- IFNA10 (interferon alpha 10)
- IFNA22P (interferon alpha 22, pseudogene)
- PSG4 (pregnancy specific beta-1-glycoprotein 4)
- HCG4B (HLA complex group 4B)
- IFNA5 (interferon alpha 5)
- LOC284344 (uncharacterized LOC284344)
- KLHL9 (kelch like family member 9)
- IFNA6 (interferon alpha 6)
- IFNA13 (interferon alpha 13)
- IFNA2 (interferon alpha 2)
- IFNA8 (interferon alpha 8)
- IFNA1 (interferon alpha 1)
- IFNE (interferon epsilon)
